Disease: cold-induced sweating syndrome 1
Species: Xenopus laevis
Database: Alliance of Genome Resources disease annotations
Description: A cold-induced sweating syndrome that has material basis in homozygous or compound heterozygous mutation in the CRLF1 gene on chromosome 19p13 and is characterized in the neonatal period by orofacial weakness with impaired sucking and swallowing resulting in poor feeding necessitating medical intervention.
Identifier: DOID:0080329
Synonyms: CISS1; Crisponi/cold-induced sweating syndrome 1
Parent terms: is a cold-induced sweating syndrome
Evidence codes: IEA electronic annotation

Associated genes (2):
- crlf1.L (cytokine receptor-like factor 1 L homeolog): implicated via orthology, IEA based on CRLF1 (Hsa)
- crlf1.S (cytokine receptor-like factor 1 S homeolog): implicated via orthology, IEA based on CRLF1 (Hsa)
